U6 snRNP
Homo sapiens, Harmonizome dataset GO Cellular Component Annotations 2023

A ribonucleoprotein complex that contains small nuclear RNA U6. (Gene Ontology, GO_0005688)

Link: http://amigo.geneontology.org/amigo/term/GO:0005688
Set type: cellular component
Association: gene-cellular component associations from curated gene annotations
Measurement: association by literature curation

Genes (8):
DDX39B, LSM2, LSM3, LSM4, LSM5, LSM6, LSM7, LSM8
